Organism: Caenorhabditis elegans
Source: Gene Ontology annotations
Aspect: molecular function
Evidence codes: IEA electronic annotation

Genes annotated directly (2):
- pamn-1 (putative peptidylglycine alpha-hydroxylating monooxygenase): enables, IEA
- pgal-1: enables, IEA

GO term: peptidylamidoglycolate lyase activity
Catalysis of the reaction: peptidylamidoglycolate = peptidyl amide + glyoxylate.
Identifier: GO:0004598
Parent terms: is a amidine-lyase activity; is a catalytic activity, acting on a protein
